protein C-terminal leucine carboxyl O-methyltransferase activity
Dictyostelium discoideum, Gene Ontology annotations

Catalysis of the reaction: S-adenosyl-L-methionine + [protein]-L-leucine = S-adenosyl-L-homocysteine + [protein]-L-leucine methyl ester. This modification occurs only at the oxygen atoms of the free alpha carboxyl group of a leucine residue at the C-terminus of the protein.

Identifier: GO:0018423
Synonyms: protein-leucine O-methyltransferase activity
Parent terms: is a protein C-terminal carboxyl O-methyltransferase activity; is a S-adenosylmethionine-dependent methyltransferase activity
Aspect: molecular function
Evidence codes: IBA biological aspect of ancestor; IEA electronic annotation

Genes annotated directly (1):
- DDB_G0288271 (leucine carboxyl methyltransferase): enables, IEA; IBA
